# negative thymic T cell selection

Organism: Homo sapiens
Source: Gene Ontology annotations
Aspect: biological process
Evidence codes: IBA biological aspect of ancestor; IEA electronic annotation; ISS sequence or structural similarity

The process of elimination of immature T cells in the thymus which react strongly with self-antigens.

Genes annotated directly (4):
- AIRE (autoimmune regulator): involved in, IBA
- CCR7 (C-C motif chemokine receptor 7): involved in, IEA
- GLI3 (GLI family zinc finger 3): involved in, ISS; IEA
- SHH (sonic hedgehog signaling molecule): involved in, ISS; IEA

Identifier: GO:0045060
Synonyms: negative thymic T lymphocyte selection; negative thymic T-cell selection; negative thymic T-lymphocyte selection
Parent terms: is a negative T cell selection; is a thymic T cell selection
